Gene list: GOCC_FIBRILLAR_CENTER
Species: Mus musculus
Database: MSigDB 2026.2.Mm, GO cellular component
Description: fibrillar center
Exact source: GO:0001650

Members (182):
Acaca, Aff4, Ager, Akna, Ankrd1, Apex2, Arhgap32, Atf6, Atp5mj, Bcl9l, Bnc2, Btbd10, Camk4, Casp6, Casp7, Cc2d1a, Ccr2, Cd2ap, Cd2bp2, Cdca7l, Cdk7, Cemip, Chchd1, Cntnap5a, Cntnap5b,
Cntnap5c, Coil, Crx, Csnk2b, Dab2, Dcaf1, Dclre1a, Ddx46, Deaf1, Depdc1a, Dkc1, Dsn1, Dusp11, E2f5, Eef1d, Eif3l, En2, Esrra, Exosc8, Ezr, Fam111a, Fbl, Fblim1, Fbll1, Fhit,
Fkbp6, Foxa1, Foxj2, Gar1, Gon4l, Gtf3c3, Heatr1, Herc4, Hoxb5, Imp4, Ino80c, Ip6k1, Ip6k2, Jazf1, Kdm4a, Kdm5d, Kif7, Kit, Klf6, Kmt5b, Lbr, Leo1, Lipa, Malt1, Map3k14,
Mbd6, Mettl5, Mllt1, Mri1, Mrpl23, Mtdh, Mus81, Ncl, Nedd1, Nfib, Nfic, Nfkbie, Nhej1, Nolc1, Nono, Nop53, Nop56, Nop58, Nr4a1, Nrip1, Nuak1, Nufip1, Orc6, Otp, Paf1,
Pafah1b2, Pak6, Parp1, Pex14, Plrg1, Polr1a, Polr1b, Polr1c, Polr1e, Polr1f, Polr1g, Polr1h, Polr2f, Polr2k, Ppara, Prmt7, Pspc1, Rae1, Rai14, Rerg, Rgs22, Rnmt, Rpain, Rpl21, Rpp38,
Rps6ka6, Rreb1, Rsad2, Sap30l, Selenbp1, Selenbp2, Sesn1, Sirt1, Smad7, Smarca4, Smarca5, Smarcb1, Smug1, Snai1, Snrpb2, Spata2, Specc1, Stag2, Stn1, Stox1, Sumo1, Syne2, Taf1c, Taf4b, Tax1bp3,
Tcof1, Terf1, Thap1, Thyn1, Tiam2, Timm13, Timm44, Top1, Traf3ip1, Traf4, Trerf1, Trim27, Trim41, Ttc8, Ttf1, Txnrd1, Ubd, Ube2i, Ube2n, Ubtf, Urb1, Uso1, Usp44, Utp15, Utp4,
Wdr33, Wdr43, Yy1, Zfp112, Zfp174, Zfp385b, Znrf2
